Organism: Homo sapiens
Source: ChEA3 tissue library, other lower GI
Content: genes co-expressed with the factor in samples of this tissue

Co-expressed genes (300):
FEZF2, IGFBP1, EPYC, CHRDL1, HSD11B1, IL33R, SKOR2, CSHL1, ZFHX3, LRRC15, KRT16P6, NPAP1P4, CTC-339O9.2, PRL, ERVV-2, RGCC, PRG2, CRLF1, XAGE2, ABI3BP, WNT1, CSH1, PCDH20, CNR1, CAB39L,
TAFA4, LL0XNC01-73E8.1, MTND4P22, PAPPA2, CH507-236L23.4, RP11-382F24.1, REXO1L2P, LMOD3, ISM2, GALNT15, E2F3P1, PSG8, MTND6P11, IFI44L, THEM7P, GH2, RP11-506K19.2, PF4, USP17L16P, RP11-62G11.1, ANKRD30BL, HBA1, WNT10B, ST3GAL5, PSG3,
CCER1, ERVV-1, STUM, RP11-297K7.1, CFH, PPBP, PHOSPHO1, KRT14, RP11-231C14.5, PRUNE2, GAS1, CRH, ATP13A3, RP11-307I2.1, HBB, PPP1R10P1, AKR1C5P, FCGR3B, CYP19A1, IGFBP3, KDR, DCN, SERPINB2, ECM1P2, FCGR1CP,
ADAMTS5, MTCO2P33, SIPA1L2, CDCP2, IFIT3, RP11-301G23.1, COL4A4, AC093850.1, PRLR, TIMP3, GH1, FAM89A, IPO8P1, PZP, FCGR2C, CSH2, SERPINA3, PLXNA4, SAPCD2P3, SCRT2, MSR1, GOLGA5P1, RP11-697E23.1, DUX4L28, RP11-767C6.1,
TUBB4BP4, RP11-441A11.1, DUX4L16, SLC4A1APP2, RP11-51L5.4, CXCR2, AC023128.2, LUM, RP11-618M23.1, TRBV14, MMRN1, PTGES3P5, RP11-294C11.10, OAS2, IRS2, ELOA3P, PPEF2, PSG11, DKK1, FRG2JP, RP11-1033H12.3, PSG2, POU3F2, EFEMP1, OR10AA1P,
LVRN, LACTBL1, MTCO2P5, RP11-728D14.6, AC007383.6, STON1-GTF2A1L, ABLIM2, IFIT2, CTD-3093B17.2, NEK4P2, PAPPA, PCED1CP, BRI3P1, C5orf47, CD59, OMD, CHSY1, MAPRE1P3, OR8B3, TUBB8P4, RP11-582E3.5, FCGR3A, IFIT1, OAS3, RP11-276H19.4,
TRBV21OR9-2, RP11-321E2.5, SAMD9L, CICP23, SCARA5, RP11-241I20.4, OR8D2, HCG4P8, HK2, OR52E6, COX5AP2, STAT1, SIGLEC1, RSAD2, AC005741.2, ENPP2, SAMD9, TUBA3C, CTC-311G1.2, PAICSP6, TPT1P11, RP11-423F24.3, CRIM1, PGBD4P6, RP11-322D14.1,
AKIRIN1P2, CSNK1A1L, CTC-327F10.1, ZIC5, DDX39AP1, NLRP10, KALRN, SHISAL1, FLT1, RFPL4AP3, TUBB1, RP11-736I10.2, TNFRSF11B, TAGAP, KATNBL1P1, TRIM6-TRIM34, RP11-170L9.1, OR10AC1, ALAS2, WBP1LP1, RP11-758M4.3, DDX43P1, RP11-169D4.4, GBP5, LINC02694,
CYP26B1, GATA3, HBM, IFI44, NRSN1, FAM90A14, SNCA, AADACL2, RP11-90P16.1, RP11-395M19.1, RP11-263I1.1, KRT16P4, SIRPB1, CTAGE6, HBA2, PTP4A1P7, USP17L24, USP17L25, USP17L26, KRT1, LPL, SEMA7A, MRGPRD, TREML2, RP1-145M24.1,
TENT5C, GREB1, RP11-613E4.5, P4HA3, FERMT2, CLEC2D, FCGR1BP, COBLL1, SSMEM1, SNRPBP1, RP11-142I2.1, PSMA2P2, RP11-69H7.4, TBX21, AWAT1, CTD-2269E23.2, RELN, DUX4L32, SEMA3A, MTCO3P5, EGFR, TEX13B, CEP295NL, CMKLR1, LGALS16,
VGLL3, AC012314.19, OFD1P7Y, TNFRSF10C, ADORA2BP1, PKD2L1, CXCR1, RP11-91J3.1, SLFN14, HERC5, RP11-346C16.2, MTCO3P42, GLUL, RP11-560G2.2, FYB1, PSG10P, C11orf21, MRC1, AC109344.1, AC010970.2, RP11-419N10.5, OR9A4, WBP1LP8, COL4A3, RP11-409O11.3,
RP11-676B18.2, CARD18, IFNL4, STON1, RP11-718L23.1, RAB31, RP3-508D13.1, FNDC9, XAGE3, RP11-503I22.2, RP11-191A15.4, USF1P1, GREB1L, LRRK2, DCAF13P2, HSPA7, TGFBR1, AIFM1P1, HERC6, CD163, PPY2P, RPS17P14, BNIP3P3, CDCA4P3, MX1

Transcription factor: SP8 (Sp8 transcription factor)
